# positive regulation of type I hypersensitivity

Organism: Mus musculus
Source: Gene Ontology annotations
Aspect: biological process
Evidence codes: IDA direct assay; IEA electronic annotation; IMP mutant phenotype; ISO sequence orthology

Any process that activates or increases the frequency, rate or extent of type I hypersensitivity, a type of inflammatory response.

Genes annotated directly (10):
- Fcgr3 (Fc receptor, IgG, low affinity III): acts upstream of or within, IDA PMID:8552190; IMP PMID:8769481; IMP PMID:9743367
- Fcer1g (Fc receptor, IgE, high affinity I, gamma polypeptide): acts upstream of or within, IMP PMID:14764707
- Fcer1a (Fc receptor, IgE, high affinity I, alpha polypeptide): acts upstream of or within, IMP PMID:8252632
- Ighg2b (immunoglobulin heavy constant gamma 2B): acts upstream of or within, IDA PMID:6952213; IDA PMID:9743367 | involved in, IEA
- Ighg2c (immunoglobulin heavy constant gamma 2C): involved in, IEA
- Btk (Bruton agammaglobulinemia tyrosine kinase): involved in, ISO; IEA
- Ighg2a (immunoglobulin heavy constant gamma 2A): acts upstream of or within, IDA PMID:11911824; IDA PMID:6952213 | involved in, IEA
- Ighg (Immunoglobulin heavy chain (gamma polypeptide)): involved in, IEA
- Ighe (Immunoglobulin heavy constant epsilon): acts upstream of or within, IDA PMID:6952213; IDA PMID:8047141; IDA PMID:8252632; IDA PMID:8769481
- Ighg1 (immunoglobulin heavy constant gamma 1 (G1m marker)): acts upstream of or within, IDA PMID:6952213; IDA PMID:8552190; IDA PMID:9743367 | involved in, IEA

Identifier: GO:0001812
Synonyms: up regulation of type I hypersensitivity; up-regulation of type I hypersensitivity; upregulation of type I hypersensitivity
Parent terms: is a regulation of type I hypersensitivity; is a positive regulation of hypersensitivity; is a positive regulation of immunoglobulin mediated immune response
Regulates: positively regulates type I hypersensitivity
